# gga-miR-12245-3p

Organism: Gallus gallus
Source: miRDB v6.0
Method: targets predicted by MirTarget, scored from 50 to 100; a score above 80 is most likely real

Predicted targets, score 80 to 90 (2):
SH3RF2, SIRT7

Predicted targets, score 90 to 100 (3):
- RNF34 (ring finger protein 34)
- CACNA1B (calcium voltage-gated channel subunit alpha1 B)
- MSI2 (musashi RNA binding protein 2)
